# Esophageal_cancer_cell

Organism: Homo sapiens
Source: Enrichr library Jensen TISSUES
Set type: genes or proteins expressed in a tissue or cell type
Resource: http://tissues.jensenlab.org/

Genes (16):
- ECRG4 (ECRG4 augurin precursor)
- AKT1 (AKT serine/threonine kinase 1)
- NAA10 (N-alpha-acetyltransferase 10, NatA catalytic subunit)
- CTNNB1 (catenin beta 1)
- PTGS2 (prostaglandin-endoperoxide synthase 2)
- TP53 (tumor protein p53)
- SPINK7 (serine peptidase inhibitor Kazal type 7)
- EGFR (epidermal growth factor receptor)
- STAT3 (signal transducer and activator of transcription 3)
- CASP3 (caspase 3)
- MIR1294 (microRNA 1294)
- CASC9 (cancer susceptibility 9)
- MIR302F (microRNA 302f)
- CCND1 (cyclin D1)
- MIR617 (microRNA 617)
- HSA-MIR-519C-5P
